HSC4
Homo sapiens, Harmonizome dataset CCLE Cell Line Gene Expression Profiles

A immortal human tongue-derived cell line cell that has the characteristics: Human tongue squamous cell carcinoma derived cell line. TKG0489 (Deposited from Tohoku Univ.). (Cell Line Ontology, CLO_0051567)

Set type: cell line
Association: gene-cell line associations by differential expression of gene across cell lines
Measurement: gene expression by microarray

High expression (276):
DPY19L1P1, VTI1B, VAV3, LOC145474, FMO6P, VIT, CDIN1, PIGH, ZFYVE26, PLD1, GPHN, BBS1, RDH16, RBM4B, TNNT3, KTN1, THNSL2, EPB41L4A, WDR89, IFNA5, PTPRZ1, ACTR10, LINC00479, POLD3, PTPRA,
PLXDC1, DHRS1, KCNJ5-AS1, PSMA5, PPCS, MAPK1IP1L, KCTD12, SACK1B, KRTAP4-1, PRKAG3, ZNF12, DHRS12, RBM4, ZNF19, PCNX1, DUOX2, IRF9, KDM2A, BMF, SACK1C, TMEM260, ZSCAN21, LOC284578, KRT15, SRGAP3,
FAT2, CROT, PITPNM3, DSG3, STON1, LOC100129550, ARAP1, PALS1, TULP2, PSMA3-AS1, KRT9, PEX5L-AS2, SHISA5, S1PR5, KRT4, DKFZP586I1420, SOSTDC1, TNFSF10, CCS, GRHL2, SYNE2, FLJ32154, ATP6V1D, DUOX1, KCTD21,
SYNJ2BP, MPPED2, ATP1A1-AS1, MOV10, RDH11, MMP10, LAMB2P1, BBOX1, CELSR2, KRT5, EXD2, SLC47A2, FAM220A, DLK2, SIPA1L1, HIGD1A, FBXO34, LOC100507480, ZBTB25, LOC440173, OSBPL9, MIR4500HG, SCGB1A1, CUX1, C12orf56,
GPRC6A, BEST4, KANK4, EGFEM1P, RETREG1, IFI44L, SNX13, MOB3C, MT1X, MAP3K4, ZNF488, CYP1A1, DPF2, TRIM45, CABLES2, WNT10A, PPM1A, SPDYE1, XRRA1, METTL21EP, WNT4, RELA, TLR5, DLX4, EGFR,
RGS6, MALAT1, INTS4, FGF16, RIPK4, LY6K, NCOA6, SLC52A1, CLCA2, PLAG1, KRT1, ID1, RSF1, SPATA9, OR1J4, COPG2, ZNF133, ADAR, ARID4A, CERS3, KMT5B, LOC100505515, FGF11, FREM2, MRPL48,
PLEKHM1, FMO9P, NUMA1, BOLL, EPSTI1, SNORA71B, EIF2S1, SUSD6, STON2, NIPSNAP2, ANK3, PLA2R1, PIGC, FABP4, CCL19, KIAA0319L, TLCD2, MIR205HG, RBAK, TRIM29, TSPYL6, TOP6BL, TMEM167B, GABRA6, NDUFC2,
DIPK2A, ATP1B4, PGM2L1, IFT38, KRT16, PEX11G, PSME1, ATXN10, DHCR24, MIR205, PTPRF, PARP9, C1QTNF6, CCNL1, LMO4, PPP2R2B, MYLK-AS1, DTX3L, GPR158, NAALADL2, CMKLR2, CPA6, ZBTB5, CHD6, EPB41L1,
CMYA5, C1RL, LTB4R, DLX3, KLHL25, FAM201A, HSPA5, LOC284023, PGLYRP4, CIMAP1B, MAGI3, ZBED6, HMCN1, ALOX12P2, PLAC1, IFIT1, XAF1, APOBEC3A, OR5P2, EMSY, FGFR2, RBM39, LOC100505716, ATG14, PAAF1,
KDM4A, DAPL1, POLI, OR1A2, SPAG17, IFI27, CXCL14, ADHFE1, ZNF362, DHRS7, OAS3, JDP2, RIGI, SLC1A3, GGT6, DSC3, KPNA4, ZNF750, PKP1, FER1L6-AS1, DDR1, ZNF638, LOC286149, SESN3, PIGZ,
S100A12, LRRC8D, NFKBIA, NR2E3, FRAS1, RNF169, ZSCAN25, LOC90246, KLHL31, MMP13, SPPL3, KRT13, COL4A6, SLC6A5, IP6K2, LOC100131564, RHOBTB3, RTP3, ATRN, IFT80, GABRR1, SHOC1, SF3B2, EIF2S2, TRIT1,
MINK1

Low expression (262):
NDUFV3, CALHM4, SRM, ADORA2A-AS1, PAFAH2, PKN1, KDM8, SLC25A19, PTP4A1, PLK3, GAR1, POLR1G, MAFG, SPATA3, EIF3I, MYOC, VARS1, ZNF283, GRPEL1, AURKAIP1, DONSON, PITRM1, LARP1B, PUSL1, L3MBTL4,
CCT7, IPPK, SLC20A1, PCSK7, NSUN2, NUDC, TIMM50, PTCH2, ERI1, NADK, CCT8, CLUL1, SRP72, NOP16, RAPSN, SDHB, PAICS, DHDDS, MUC17, TTLL2, MYH7, TTL, MARCHF10, NOP14, POLR3D,
DCUN1D3, PGAM5, PDXP, NLRP7, CHMP7, GART, ZFHX2, DDX10, MRTO4, SOD1, HSPBP1, UBE2M, UBE2J2, TRIP13, LOC283914, RRP1, GADD45GIP1, PROX1-AS1, RRP1B, PWP2, RPA2, PDZD8, NOC2L, ZCCHC17, TRIM36,
LSS, OR10C1, SPRED2, G6PC3, USP36, UQCC5, MRPS12, AHDC1, GLYCTK, ACLY, ACTG1, DNLZ, LYAR, UBE2K, CNTD1, TSGA10, WDR4, TIMM8A, GNB1, HAUS7, ZNF653, GATB, E2F3, PFDN6, CCT2,
PPP1R12C, DFFA, SLIRP, MICAL1, MIIP, ORC2, RBM19, VPS26C, LETM1, UIMC1, CDO1, NOPCHAP1, MNS1, LIMS1, YIF1B, NYAP2, HMGXB3, CALM1, DDX53, ZNF593, C4orf46, CHCHD3, SLC29A1, LAMB4, SNORA64,
ACSM5, TMX4, NOAZFP, ASNSD1, COX18, YY2, SRBD1, IRS4, QSOX1, NTMT1, MTOR, CD68, VAV1, ZNF701, ESYT1, LINC00310, PEF1, PTP4A2, GPN3, NHP2, TRIML1, PDCD2L, PRR7, ZPR1, YTHDF2,
G3BP2, PTRH2, TMEM128, NOP14-AS1, CNOT9, PGD, GZMH, ZNF668, RBM28, CDK5R1, UBE2I, SNORA61, PSMD8, OTULIN, BCS1L, TFPT, URB1, CLPTM1L, TRAF3IP3, SEPTIN1, MCM3AP, BYSL, YWHAH, SRRM1, GCC2,
SMARCA5, PDS5A, MRPL23, ZNF71, RELL2, ATP5PF, CENPH, AEN, GLB1L2, PKNOX1, JMJD4, SLC25A32, NDUFAF4, ZNF853, CFAP298, PITHD1, FNDC1, DESI1, RUVBL2, CRYBB2P1, CNOT7, TTC23L, FAM216A, UBE2G2, MYH1,
MON1A, PSMC4, PNPLA8, AKR7A3, ZSCAN16, SLC25A10, DDX39A, ZNF324B, TUBA1C, CCDC116, MAD2L1, DCK, DNAJC11, GINS4, LAMTOR3, NOSIP, CYB561D2, CCDC124, ATP5PO, TNFRSF4, CCDC137, HEMK2, TIMM29, ZNF607, PSTK,
PCDHA2, GPR183, PCNT, POLR2B, ZNF160, TRAPPC10, GOLGA8A, LRP8, LOC338963, MRPL20, PGP, FAM24B, ACTL6B, CMTM7, NCBP1, LOC100505664, TRIM27, COX7A2, TCOF1, TSLIG1, PLEKHA3, TNFSF12, SMTN, GPR50, TMEM33,
SVIP, YAF2, TACC3, ATG101, PPAT, WDR46, ZNF277, ARHGDIA, ATG16L1, SLC17A5, RXYLT1, TBL1X
